GOMF_PROTEIN_CARRIER_ACTIVITY
Homo sapiens, MSigDB 2026.2.Hs, GO molecular function

protein carrier activity

Exact source: GO:0140597

Members (80):
- AIP (AHR interacting HSP90 co-chaperone)
- ANKRD13C (ankyrin repeat domain 13C)
- ANP32E (acidic nuclear phosphoprotein 32 family member E)
- APLF (aprataxin and PNKP like factor)
- ASF1A (anti-silencing function 1A histone chaperone)
- ASF1B (anti-silencing function 1B histone chaperone)
- ATAD1 (ATPase family AAA domain containing 1)
- ATP13A1 (ATPase 13A1)
- AVP (arginine vasopressin)
- BAG3 (BAG cochaperone 3)
- BAG6 (BAG cochaperone 6)
- BOC (BOC cell adhesion associated, oncogene regulated)
- BSG (basigin (Ok blood group))
- CDON (cell adhesion associated, oncogene regulated)
- CHAF1A (chromatin assembly factor 1 subunit A)
- CLU (clusterin)
- CNTFR (ciliary neurotrophic factor receptor)
- COX18 (cytochrome c oxidase assembly factor COX18)
- CRLF1 (cytokine receptor like factor 1)
- DAXX (death domain associated protein)
- DNAJB11 (DnaJ heat shock protein family (Hsp40) member B11)
- DUSP16 (dual specificity phosphatase 16)
- EMC1 (ER membrane protein complex subunit 1)
- EMC10 (ER membrane protein complex subunit 10)
- EMC2 (ER membrane protein complex subunit 2)
- EMC3 (ER membrane protein complex subunit 3)
- EMC4 (ER membrane protein complex subunit 4)
- EMC6 (ER membrane protein complex subunit 6)
- EMC7 (ER membrane protein complex subunit 7)
- EMC8 (ER membrane protein complex subunit 8)
- EMC9 (ER membrane protein complex subunit 9)
- GAS1 (growth arrest specific 1)
- GET3 (guided entry of tail-anchored proteins factor 3, ATPase)
- GET4 (guided entry of tail-anchored proteins factor 4)
- GPIHBP1 (glycosylphosphatidylinositol anchored high density lipoprotein binding protein 1)
- GPR45 (G protein-coupled receptor 45)
- HIRIP3 (HIRA interacting protein 3)
- IFT122 (intraflagellar transport 122)
- IFT140 (intraflagellar transport 140)
- IFT27 (intraflagellar transport 27)
- IPO9 (importin 9)
- JDP2 (Jun dimerization protein 2)
- MMGT1 (membrane magnesium transporter 1)
- MTCH1 (mitochondrial carrier 1)
- MTCH2 (mitochondrial carrier 2)
- MYD88 (MYD88 innate immune signal transduction adaptor)
- NAP1L1 (nucleosome assembly protein 1 like 1)
- NUP214 (nucleoporin 214)
- NUP58 (nucleoporin 58)
- NUP98 (nucleoporin 98 and 96 precursor)
- OXA1L (OXA1L mitochondrial inner membrane insertase)
- OXT (oxytocin/neurophysin I prepropeptide)
- PDCD2 (programmed cell death 2)
- PEX1 (peroxisomal biogenesis factor 1)
- PEX19 (peroxisomal biogenesis factor 19)
- PEX5 (peroxisomal biogenesis factor 5)
- PEX6 (peroxisomal biogenesis factor 6)
- PFDN1 (prefoldin subunit 1)
- PFDN2 (prefoldin subunit 2)
- PFDN4 (prefoldin subunit 4)
- PFDN5 (prefoldin subunit 5)
- PFDN6 (prefoldin subunit 6)
- PRDM12 (PR/SET domain 12)
- PTMA (prothymosin alpha)
- SCUBE2 (signal peptide, CUB domain and EGF like domain containing 2)
- SMARCAD1 (SNF2 related chromatin remodeling ATPase with DExD box 1)
- SPTY2D1 (SPT2 chromatin protein domain containing 1)
- STX1A (syntaxin 1A)
- SUPT16H (SPT16 homolog, facilitates chromatin remodeling subunit)
- TIMM10 (translocase of inner mitochondrial membrane 10)
- TIMM10B (translocase of inner mitochondrial membrane 10B)
- TIMM22 (translocase of inner mitochondrial membrane 22)
- TIMM9 (translocase of inner mitochondrial membrane 9)
- TTC1 (tetratricopeptide repeat domain 1)
- VBP1 (VHL binding protein 1)
- VPS72 (vacuolar protein sorting 72 homolog)
- WDR19 (WD repeat domain 19)
- WDR35 (WD repeat domain 35)
- WFS1 (wolframin ER transmembrane glycoprotein)
- WRAP53 (WD repeat containing antisense to TP53)
